GO term: tRNA C5-cytosine methylation
Species: Macaca mulatta
Database: Gene Ontology annotations
Description: The process whereby a cytosine in a tRNA is methylated at position 5 of the cytosine.
Identifier: GO:0002946
Parent terms: is a tRNA methylation
Child terms with annotated genes: tRNA wobble base cytosine methylation (2)
Aspect: biological process
Evidence codes: IEA electronic annotation

Genes annotated directly (1):
- NSUN6 (NOP2/Sun RNA methyltransferase 6): involved in, IEA

Further genes annotated to more specific terms (2):
NSUN2 NSUN3
